Set: Liver Failure
Species: Homo sapiens
Database: Harmonizome dataset CTD Gene-Disease Associations
Link: http://ctdbase.org/detail.go?type=disease&acc=MESH:D017093
Set type: disease
Association: gene-disease associations by manual literature curation
Measurement: association by literature curation

Genes (1251):
ORM1, ACADM, VEGFA, F2, TNF, IL6, CASP3, CYP3A4, ABCB1, IFNG, CAT, DDIT3, IL1B, BCL2, CCL2, NR3C1, NOS2, BAX, CXCL8, RELA, CASP8, MPO, ABCC2, ALB, IL10,
CDKN1A, PPARG, ABCC1, POR, SOD2, NQO1, ABCC3, PARP1, TP53, HMOX1, JUN, BCL2L1, MAPK3, GSTP1, MAPK1, ICAM1, IL1A, ABCB11, CDKN1B, EDN1, ALDH1A1, VCAM1, HSPD1, CXCL10, TGFB1,
HIF1A, FAS, CPT1A, GADD45A, ATF3, AKT1, CCNG1, CYP1A2, HSPA5, CYP2C9, RB1, MYC, PTGS2, ABCG2, CYP1A1, IGFBP3, FMO1, TNFSF10, IL4, NFKBIA, NR1I2, CXCL2, BID, CASP7, NR1I3,
GPT, CASP9, CCND1, UGT1A1, CFLAR, GSTM1, HSPA1A, CXCL1, TGFB2, GSR, ME1, SLC2A3, HMGCS2, CRYAB, GSTA2, PDK4, CD36, MMP9, CES2, CLU, PPARA, AGT, MMP3, CEBPB, ASL,
ECI1, SERPINE1, CYP2E1, KRT8, EGR1, STAT3, UGT2B17, COL3A1, HMGB1, FOS, NUPR1, MMP13, HSPA8, E2F1, IGFBP1, IL5, MAPK14, LOX, S100A9, EGFR, MMP2, GPX1, CYP7A1, TNFRSF10B, S100A8,
STMN1, ODC1, APP, PCNA, MAP2K3, GCLC, ABCC4, CYP26A1, FASN, SCD, HSPB1, CEBPA, FADS2, SPP1, BIRC5, NFKB1, IFRD1, IGF1, RBL2, THRA, SLC2A1, XBP1, CCND2, APOA1, G6PD,
LCN2, HGF, HMGCS1, MGMT, NOS3, STAT1, ID2, SLC3A2, SLC22A7, MCL1, CYCS, POMC, MAPK8, INHBE, PKLR, PLA2G4A, GSK3B, CTNNB1, CYP1B1, LEP, TEX261, LDB2, HSD17B4, JAK1, HSD11B2,
CDH1, LHB, SLC12A3, UNG, ASNS, PTGS1, EGF, ANGPTL4, IRS1, RBL1, CCL3, CCNA2, CYP2B6, CCND3, SOD1, GSTT1, HMGCR, GCLM, CYP3A5, EPHX1, HSPA1B, CITED2, EIF4EBP1, NRP1, RIPK2,
TFAP2A, GZMA, CCN2, EIF2AK3, SLC27A2, F3, APOE, PLA1A, OTC, ACSL6, TAGLN, CTSB, SLC22A8, FKBP5, XDH, NFE2L2, CTSL, ATF4, FASLG, ABCB4, GPAM, EFNA1, TF, IRF1, CD44,
UCP2, FADS1, RAD50, PCK2, PRNP, G6PC1, ADIPOQ, SLC22A2, TAT, IL2, ALDH2, FOSL2, CHKA, LPL, BNIP3, TIMP1, GSTA1, RAD51, TYMS, APAF1, TBX21, EPHX2, MAP2K6, CDKN2C, MT1A,
CYBA, GAP43, PC, ACO2, BCL2L11, PRDX1, VLDLR, GEM, RRM2, SLC6A6, SLC25A4, ATP1A1, THRSP, SRXN1, INA, S100A4, ALAS2, GCKR, PDE4B, TXN2, CREM, EDNRB, HMGB2, CHEK2, APOA4,
VDR, PF4, OAF, IL18, H2AX, LSS, PTEN, DBP, FGA, SLC10A1, CYP2C19, SNCA, TLR4, PCK1, LPIN1, SLC40A1, EIF2S1, VIM, CDKN1C, TRIB3, MBP, FAAH, ALAS1, TK1, MANBA,
UGT1A6, KCNH2, CAV1, COL18A1, ACSS2, ST3GAL1, CYP2C8, STAR, DUSP1, MDM2, CMBL, CARS1, SLC25A5, FOSL1, CDK4, COL1A2, AIFM1, ANXA4, CREBBP, SERINC3, CCT3, PPARD, BCL6, PFKFB3, PRKCD,
CD83, HERPUD1, GRB14, HBEGF, CASP2, XRCC1, UCP1, SLC23A2, HSD11B1, C1S, ARG1, HSPH1, CD55, ABL1, GPNMB, CDC25A, CASP6, HSPA2, NOCT, RAMP1, PDLIM7, IRF9, TNFRSF11B, PPP2R5C, NR1D1,
GSTT2, GATA3, EPO, MT2A, ANGEL2, PTK2, CLDN1, THBS1, APEX1, ADM, HADH, SLC14A2, MACROH2A1, CYBB, BACH1, MARCKS, COL1A1, CYP2D6, PSAT1, FABP1, DCN, MAP2K2, ACSL1, CSF2, UQCRB,
RETREG1, DEPP1, LMCD1, TFF3, ITGB5, TBXA2R, WIPI1, KIF3A, MGST1, SERPING1, PPP1R15A, BDNF, GNAT1, ABHD14B, PLTP, MTTP, GPX3, BRCA1, GAPDH, INSIG2, TOP2A, SULT1A1, PON1, GPM6A, SLC6A4,
CKB, HSP90B1, GAMT, STAT6, CA3, HTRA1, BTG1, AKR7A3, KLF4, GSN, SLC25A20, ADAM19, G0S2, FOXO1, SELENOM, CCL5, CNR1, NCF1, ALDOA, FBXL3, DHX30, TNNI3, S1PR1, MGP, MYBL2,
PARK7, NOX4, DNAJB9, HRAS, ECHS1, ERBB2, LIFR, ATP5MC3, SREBF1, AR, FLNB, SLC22A1, SP1, CHEK1, COX6A1, XIAP, CCL11, GOT1, REL, ATM, B4GALT1, DNAJB1, INHBA, C3, ETS2,
LAMC2, MYH6, PRLR, CCNE2, NDRG2, DDIT4, IGF1R, PGD, FABP4, CKM, OAT, BSCL2, SLC22A6, TAP1, NAT2, PRKD3, DMAC2L, ATP5F1E, CYP4A11, LCAT, DHFR, TYMP, KLF2, PRC1, VGF,
SLC13A2, GAB1, IGFBP5, NR0B2, SLC38A2, DBI, ADA, CCNE1, RGS4, DLC1, PLAU, GFAP, CYP17A1, JUND, VWF, NFKB2, UBC, TCF4, HDC, SERPINB9, SDS, SFXN1, PCTP, CDK6, MAPK9,
PECR, CEBPD, PDIA4, RBM17, LIPC, HSPB6, HSPA9, RCOR1, PRL, CALR, S100A10, CCNB1, PRKCZ, ATP2A2, CRIP1, UQCRC1, POU2F1, NGFR, BNIP3L, ARC, RGS2, TNFSF11, SH3GL3, BICD2, PRKCE,
SELENBP1, SPHK1, ADAMTS1, SMPD1, HPN, SLC5A3, CCNC, TXNRD1, TIMP3, HSD17B2, VEGFC, CAPN2, CDK2, HIGD1A, HTR2A, HAL, GPX2, SLC17A8, MXRA7, PHF1, LDLR, FMO4, IL12B, ANXA2, BBC3,
SLC20A1, GAS6, PLG, GLDC, FN1, KCNJ8, KRT18, ARNT, ID3, PTK2B, RAC1, SRC, PGRMC1, HAX1, EFNB3, ANXA5, CHUK, APOB, CALM1, CD8A, LOXL1, SORL1, NPPB, FSHB, GSTO1,
GJB1, NGF, MAP2K1, SERPINH1, ABCB9, PHYH, PIGA, GAS1, HPRT1, CSF1, VDAC1, CDKN2A, SCNN1A, MT-CO1, SLC4A4, PEX11A, CROT, MMP1, ACIN1, TMEM98, MAP3K5, CYP51A1, DPP4, CFI, RYR2,
IFITM1, FST, MYH7, CTSH, ANKRD1, IGFALS, TK2, NDUFS2, HSPB3, EPC1, DEPTOR, SEMA4D, INSIG1, RBM3, USP2, PCSK2, DNASE1, SEPTIN4, TIFA, SLC22A5, SERPINA1, TOB1, SLC16A6, CYP27A1, GHR,
FGF2, PSMB3, PCSK9, SRM, IGFBP2, ENC1, PRTN3, PURA, RFTN1, EHHADH, WARS1, KYNU, HSD3B2, HNF4A, IKBKB, MCAM, UBE2I, MX1, EGFL6, APCS, SLC35A4, TNRC6A, TYK2, NCOA1, CXCR4,
GAD1, RSAD2, IL2RA, TSC22D3, AHR, MFN2, NCF4, TCF7, SRPRB, ACADVL, ACADL, POSTN, ADD3, BTG2, IL23A, MAP2K4, UGT1A8, MVP, TEK, TMED9, TRIM28, COL15A1, GRB7, UBE2C, NAMPT,
PPP2CA, LMNA, RELN, NUCLEOLIN, SLC1A4, NPAS2, HMGN1, PTER, BCKDHA, HSPE1, HSP90AB1, GPX4, MAPK10, CRAT, AK4, SLC31A2, ANK1, RHOBTB3, ACACB, RPL6, S100A11, CYB5A, MMP14, ATF5, RPS6KB1,
SQSTM1, TRIM63, ATIC, PPP1R2, HEXA, MAT1A, SLCO2B1, BIK, HSP90AA1, DNASE2B, PYGL, FGF21, TPM1, VNN1, WNT5A, BRD2, PLEC, GJA4, KRT23, NEXN, AACS, CLTB, SLCO1B1, IL1R1, MAFB,
DNAJC3, SLC1A5, GATA5, MEGF9, EGR2, PRDX2, NAALAD2, SCN1B, COX6C, ANGPTL2, S100A1, ARF4, RAB30, ESR1, SPARC, SLC31A1, IRF7, ACTA1, AADAT, DHX9, SARDH, BST2, NFKBIZ, STAT5A, NREP,
SPTBN1, ALOX5AP, PER1, H3C8, B3GALNT2, PUM2, MAF, PRDX3, KITLG, ACOT1, ISG15, UBA52, CD151, RAF1, SLC25A3, CFD, FKBP4, RPA1, CCL4, ELOVL3, PDGFB, CD74, SPRY4, FCGR2B, ETFDH,
MTOR, ABCA1, MAN2B2, CDC42SE2, GPR39, NEDD9, TKT, NCOR1, ACTG1, TNFAIP3, EI24, GLS2, CYC1, EFNB1, ATP5F1D, ATP2A1, RPS6KA2, GFRA2, PNPLA3, EIF2A, PRKCB, GSTM2, TNFRSF1A, CALCA, PRKCA,
ABCC6, WEE1, KLF15, BBOX1, ADCY7, ATP5PD, ABHD2, MMUT, NNMT, VAT1, GBP1, FER, FXR2, ROPN1L, ADPGK, MICAL1, CFB, GSTA3, SMAD7, ASS1, COTL1, ITIH4, MAP3K1, CRP, HK2,
RXRG, ST13, IL16, IFIH1, AK3, CREB1, CUBN, INS, FPR2, HCN2, CNOT7, SF3B3, MKI67, PGR, DSC2, SLC46A1, KDELR3, ST3GAL5, IGFBP4, CYP8B1, TPM3, PLCG1, GADD45B, TGM2, TLR2,
ABCG1, SLC7A11, JUNB, RNF125, GFRA3, TCAP, SMARCB1, CDK7, CASP10, ACAA1, OGA, GPT2, ERBB4, STK39, NFIC, TXN, EZR, GDF15, ACO1, IL17A, LPO, CLCN3, LDHB, SOCS2, MT-CO2,
NFKBIE, CRISPLD2, IRAK2, CDA, IFNGR2, BAD, CCN1, SESN2, ZFPM2, POLE4, GTPBP1, MEP1B, ANKRD28, AVPR1B, TG, CCNB2, ACTN1, STOM, CSAD, HRK, CAD, ENPEP, LIPG, DAP, SUCLG1,
NCOA2, HP, PER2, ACOX1, CYP19A1, HTR2C, CAMK2A, ECH1, AFP, NCF2, NIBAN1, ARL6IP5, RRAS2, PCDH7, LSP1, NDUFB5, PDK1, NAPEPLD, OSR1, BAG3, CD38, SDAD1, CX3CL1, NPY, SHMT1,
SPON1, MRC1, ILK, PDPK1, STAT2, SLC5A5, NR3C2, DNAJB4, BAK1, MCM5, COX5A, ISYNA1, CDH13, PTN, F8, MAOA, ITPA, ARHGEF26, TTC23, LIN7B, H2AJ, KDM5A, TTL, SLC16A11, SLC6A18,
C2CD2, L3MBTL3, DNAJA1, NDRG1, SPON2, SELE, MGLL, FGG, CYP7B1, ABCG5, SERPINB2, PPARGC1A, SGK1, PSMB2, TMSB4X, ACOX2, AS3MT, SLC27A1, IDH3G, ZFP36L2, MX2, TPD52, SIK1, VPS13B, TRAK1,
PARM1, GBP4, HEYL, PLK1, TNC, CCNG2, LYZ, KLF9, HSF1, FMO2, RPS6KA1, IER5, ZBTB16, GCK, DIABLO, IL12A, C3AR1, HNRNPD, GDE1, CPSF6, LONP1, NXN, IGFBP7, PLSCR1, RPS19,
PA2G4, CYP24A1, MAP1B, BTG3, APOC1, GRB10, SMAD2, LGALS3BP, NTRK1, IDH3A, GSTM3, LEPR, DCAF8, REST, CUX2, BHLHE40, AP2M1, LAP3, ADORA2A, ELOVL6, PHACTR2, FANCL, BUB3, TAC1, MAGED1,
MT1G, TBXAS1, ACHE, AKR1D1, ACSL5, HBB, ATF2, FAT1, GUCY1B1, NINJ1, SLC16A3, PAICS, TMEM97, CPS1, PXMP4, TTF2, EIF1AX, SCARB1, CD14, PPP1R15B, RALGPS2, PCBP1, DIPK1C, SFRP2, XPC,
CLIC4, HADHB, ALDH7A1, GATA2, B2M, TIMP2, PRDX6, MCM2, NRAS, MSMO1, NCOA3, NUCB2, HNF1A, HTR3A, CSK, CMTM6, DNAJC5, BST1, ACTA2, PLLP, MYADM, BMP2K, SUV39H1, FZR1, HPGD,
MCM6, AKR1C3, ANGPT1, LPAR1, PSMB4, PVR, SERPINA3, ABCD3, TSC2, EFNB2, ADH4, GNAI2, FMO5, AURKA, ZFP36, A2M, MAPKAPK2, NIT1, IRGM, BLVRA, RHPN2, FMOD, LCK, TNFSF9, SNTG2,
CSNK2A1, IRAK3, SOCS5, INSR, CXCL12, ACAP1, GZMM, IL33, CFH, BMAL1, PLK3, DUSP10, AURKB, CP, GIPC1, RGS8, SALL1, GPRC5C, LGALS9, HSD3B1, SLC16A2, KCNAB1, MSH3, NRG1, FGFR1,
ITGA2, MFGE8, NHERF1, NAP1L1, SLC22A4, APOA2, PTMA, CD47, SLC16A1, SLC29A3, IL13, COL11A1, MXD1, RUNX1, AQP3, CASP12, FOSB, NEDD4L, NR4A2, BMP6, CXCL14, IFNGR1, ATP5PF, SDHD, FAIM,
THNSL2, STK10, PIP4K2A, PBX2, SATB1, ALDH3A2, HSPA1L, HMOX2, ERP29, GLUD1, GPR20, GSTA4, SLC37A1, ALAD, ARL10, BMP4, REN, FDFT1, MRAP, OSM, FOXO3, GPD2, SORD, FGF9, BCAT1,
NR1H4, RNASE4, COL6A3, NEK4, CTNND2, AGPAT2, PALM2AKAP2, VASN, GTF2H5, BCL6B, WDR26, NOS1, NR4A1, ABAT, ENO3, PHLDA2, NFIB, THRB, ESR2, ETHE1, PKIA, FGF12, DMGDH, NDUFS5, THPO,
ADIPOR2, LRPAP1, DGAT1, FABP7, EPS8L2, HAO1, YWHAE, KLF6, TJP1, CCL7, ADRB2, KDR, ANPEP, SLC25A21, IDH2, LEF1, FHL1, AMIGO1, CACNA2D3, DECR1, ACBD7, OPA1, MRPS18B, NDUFS8, HTR1D,
PIK3C2A, MFN1, VIPR1, CLEC2D, FXYD1, TDRD7, AGL, MAN2B1, LGR5, HADHA, HSPA4L, EZH2, ACAT1, VCAN, PIK3R1, LGALS3, RPS6, MT-CO3, BAIAP2L1, CCL20, ACSM3, SEC31A, PCYOX1, CHRNE, STAG2,
KDELR2
